Praeruptorin A
Homo sapiens, Probes & Drugs

Targets (6):
- KDM4E (lysine demethylase 4E): biochemical pActivity 4.45
- FTL (ferritin light chain): biochemical pActivity 4.4
- HPGD (15-hydroxyprostaglandin dehydrogenase): biochemical pActivity 4.55
- ALDH1A1 (aldehyde dehydrogenase 1 family member A1): biochemical pActivity 5.05
- HTT (huntingtin): biochemical pActivity 5.3
- POLB (DNA polymerase beta): biochemical pActivity 4.05
